Organism: Mus musculus
Source: Gene Ontology annotations
Aspect: biological process
Evidence codes: IDA direct assay; IGI genetic interaction; IMP mutant phenotype

Genes annotated directly (7):
- Bmp4 (bone morphogenetic protein 4): acts upstream of or within, IDA PMID:18367557
- Fgf10 (fibroblast growth factor 10): acts upstream of or within, IGI with Spry2 PMID:21764747; IGI with Spry1 PMID:21764747
- Fgfr2 (fibroblast growth factor receptor 2): acts upstream of or within, IMP PMID:16989802
- Rdh10 (retinol dehydrogenase 10 (all-trans)): acts upstream of or within, IMP PMID:17473173
- Spry1 (sprouty RTK signaling antagonist 1): acts upstream of or within, IGI with Fgf10 PMID:21764747; IGI with Spry2 PMID:21764747
- Spry2 (sprouty RTK signaling antagonist 2): acts upstream of or within, IGI with Fgf10 PMID:21764747; IGI with Spry1 PMID:21764747
- Yap1 (yes-associated protein 1): acts upstream of or within, IMP PMID:25043473

GO term: bud elongation involved in lung branching
The process in which a bud in the lung grows out from the point where it is formed.
Identifier: GO:0060449
Parent terms: is a branch elongation of an epithelium; part of epithelial tube branching involved in lung morphogenesis
